# carbon dioxide binding

Organism: Escherichia coli K-12
Source: Gene Ontology annotations
Aspect: molecular function
Evidence codes: IBA biological aspect of ancestor; IDA direct assay

Binding to carbon dioxide.

Genes annotated directly (2):
- hypC (hydrogenase maturation factor HypC): enables, IDA PMID:23851071; IBA
- hybG (hydrogenase maturation factor HybG): enables, IDA PMID:23851071; IBA

Identifier: GO:1902670
Synonyms: CO2 binding
Parent terms: is a small molecule binding
